NFKB1
Homo sapiens, Enrichr library Transcription Factor PPIs

Set type: proteins that physically interact with the named protein or belong to its complex

Genes (254):
ATF2, PPP2CA, DST, DDX46, IFNGR1, AR, ESR1, CCL3, KLF5, HDAC6, DNAJA1, NFKBIA, TUBB2B, CLTC, ETS1, SLC25A5, MTPN, PCBD1, TPR, PALS2, PPME1, COMMD7, MYH9, TNIP2, PDE8A,
PLK2, HSPA6, COMMD5, CUL3, UBC, GALT, G3BP2, IRF8, MAP3K14, RAF1, RXRA, IKBKB, STAT5A, MYL6, UBE2K, AKT3, KPNA1, ZFP36, TAT, NONO, MYL12A, EP300, ERCC6, AKAP8, COMMD3,
NR4A1, SPAG9, YY1, LYZ, MYH10, UNC5CL, TRIP4, RGS14, SERPINA3, HSPA8, SERPING1, IL6, RPS3, IRF9, COMMD2, HSP90AB1, BANP, TXN, UBE2D3, MAVS, BIRC2, DPF2, STAT3, PRKDC, HMGB1,
STUB1, CHUK, ABCC2, TNFSF11, DPF1, HDAC2, ANXA4, BRMS1, CUL4B, ITGB3BP, CUL5, CXCL8, PRKACA, TIMM50, NCOA1, CARM1, PHF10, LYL1, NOTCH1, JUN, TNIP3, EEF1A2, IL2RA, GABARAPL2, MATR3,
SP1, SF1, BCL2, PIK3R2, IKBKE, KPNA4, RFC1, PLD3, HSPA1L, SARAF, DNAJA3, HMGA1, SFPQ, TAB2, NFKBIB, SPTAN1, DSP, IKBKG, ACTG1, TRIM3, ATF3, IL18, TSC22D3, CEBPB, HMGB2,
NFKB2, COMMD6, NFKBIZ, ATF7, SIRT1, TBK1, NR3C1, TRAF1, ZBTB9, TNIP1, RUVBL1, PSMA4, HNRNPF, PELP1, HSPA1A, REL, BTRC, HSPA9, BCR, COMMD9, SLC25A6, HSP90AA1, PURB, TUBB, NCOR1,
CLU, SPPL2A, VPS4A, GLUL, TP53BP1, TUBB6, PLS3, ELF3, CSNK2A1, SOCS3, HEMC, LIPB, COMMD4, FBXW11, PSMD10, FOS, CTNNB1, HNRNPM, VIM, SPTBN1, ATP5PF, NCOR2, CFLAR, JAKMIP1, HDAC3,
SPI1, RIPK1, KPNA3, CAD, IRF2, PPP4C, COPS5, RAC2, TUBA3D, CKB, NCOA3, HSPA5, CALM1, ELF1, NKRF, IL1A, INTS3, HSPA4, GMEB2, FEM1A, TNF, ISG20, COPS6, MAP3K8, NFKBIE,
IRF1, IRAK1BP1, HDAC5, SUMO1, H4C2, YWHAQ, SIN3A, IL1R1, DPF3, HMGA2, MEN1, TNRC6B, HDAC1, PML, CUL4A, POLR2A, DCUN1D1, CXCL1, HDAC4, C1QBP, STAT6, CDK9, COMMD8, COMMD10, PIAS2,
NFRKB, KAT5, PDCD11, RPS6KA5, RIPK2, APLP2, NCOA6, CREBBP, E2F1, PSEN1, BRCA1, RAC1, MAP1LC3B, COMMD1, BCL3, RUVBL2, NCF1, PARP1, RELB, COPB2, H3-4, BAG2, RELA, RAC3, RSF1,
RPS8, NOS2, MAP1LC3A, GRB14
